meninges sarcoma
Rattus norvegicus, Rat Genome Database disease ontology annotations

Identifier: DOID:7614
Synonyms: meningeal sarcoma; sarcoma of meninges
Parent terms: is a central nervous system sarcoma; is a meningioma
Evidence codes: IMP mutant phenotype

Genes annotated directly (1):
- Tp53 (tumor protein p53): IMP PMID:27528400
